Organism: Homo sapiens
Source: Harmonizome
Gene-disease associations curated from genetic association studies

TGFB1 (breast neoplasms; carcinoma, ductal; carcinoma, lobular; ductal carcinoma; mammary neoplasms; neoplasm recurrence, local; disease cluster belonging to disease group cancer (Genetic Association Database))
TP53 (carcinoma, basal cell; carcinoma, squamous cell; dna damage; skin basal cell carcinoma; skin neoplasms; squamous cell carcinoma; disease cluster belonging to disease group cancer (Genetic Association Database))
CBS, F2, F5, PROZ, TAF1 (cerebral venous thrombosis; disease cluster belonging to disease group cardiovascular (Genetic Association Database))
APC, KRAS (adenoma; colonic neoplasms; colonic polyps; hyperplasia; disease cluster belonging to disease group cancer (Genetic Association Database))
BRCA1 (ovarian cancer.; A female reproductive organ cancer that is located_in the ovary. (Human Disease Ontology, DOID_2394))
ACE, IL1R1, KIF6 (coronary disease; coronary heart disease; recurrence; disease cluster belonging to disease group cardiovascular (Genetic Association Database))
HFE (multiple myeloma; myelodysplastic syndromes; preleukemia; disease cluster belonging to disease group cancer (Genetic Association Database))
SPINK1 (pancreatitis, chronic; pancreatitis, acute; disease cluster belonging to disease group immune (Genetic Association Database))
ACE, AGTR1, CYP24A1, CYP27B1, REN (heart failure; hypertension; disease cluster belonging to disease group cardiovascular (Genetic Association Database))
SNAP25, STX1A, STXBP1, SYT1, VAMP2 (epilepsy; mental retardation; disease cluster belonging to disease group neurological (Genetic Association Database))
BRCA1 (breast neoplasms; carcinoma, ductal, breast; neoplasm invasiveness; disease cluster belonging to disease group cancer (Genetic Association Database))
SLC11A1 (arthritis, reactive; chlamydia infections; disease cluster belonging to disease group infection (Genetic Association Database))
CDH1, IL1B, IL1RN, TNF (carcinoma; helicobacter infections; stomach neoplasms; disease cluster belonging to disease group cancer (Genetic Association Database))
HTR1A, SLC6A4, TPH1, TPH2 (risk-taking behavior in a gambling task; disease cluster belonging to disease group psych (Genetic Association Database))
FLG (asthma; eczema; hypersensitivity, immediate; rhinitis, allergic, seasonal; disease cluster belonging to disease group immune (Genetic Association Database))
FCGR2A (atherosclerosis; pneumococcal infections; disease cluster belonging to disease group cardiovascular (Genetic Association Database))
MTHFR (plasma homocysteine levels; disease cluster belonging to disease group metabolic (Genetic Association Database))
IL10, IL6, MTHFR, TGFB1, TNF (eclampsia; pre-eclampsia; disease cluster belonging to disease group reproduction (Genetic Association Database))
APOE, CYP7A1 (hypercholesterolemia; cholesterol, ldl; disease cluster belonging to disease group metabolic (Genetic Association Database))
FHIT (lung cancer and preneoplastic bronchial lesions; disease cluster belonging to disease group cancer (Genetic Association Database))
RSPO3, SLC14A2 (blood urea nitrogen; disease cluster belonging to disease group metabolic (Genetic Association Database))
ACE, NOS3 (diabetes, type 2; nephropathy; disease cluster belonging to disease group metabolic (Genetic Association Database))
CYP1A1, GSTT1 (arteriosclerosis; dna damage; disease cluster belonging to disease group cardiovascular (Genetic Association Database))
F2, F5 (hepatitis c, chronic; thrombosis; disease cluster belonging to disease group infection (Genetic Association Database))
ESR1 (apoplexy; migraine disorders; myocardial infarction; stroke; disease cluster belonging to disease group cardiovascular (Genetic Association Database))
ICAM1, SELE, SELP, VCAM1 (pulse wave velocity; disease cluster belonging to disease group cardiovascular (Genetic Association Database))
NPY (cholesterol, hdl; triglycerides; coronary heart disease; cholesterol, ldl; cholesterol, total; disease cluster belonging to disease group metabolic (Genetic Association Database))
CYP2C19 (fluvoxamine metabolism; omeprazole metabolism; disease cluster belonging to disease group unknown (Genetic Association Database))
APOE, LPL (coronary disease; coronary heart disease; hypertriglyceridemia; pregnancy complications; weight gain; disease cluster belonging to disease group cardiovascular (Genetic Association Database))
TGFBR1, TGFBR3 (prostate cancer; keloid disease; disease cluster belonging to disease group cancer (Genetic Association Database))

Collection: GAD Gene-Disease Associations
